# Deuteranomaly

Organism: Homo sapiens
Source: Harmonizome dataset DisGeNET Gene-Disease Associations
Set type: disease
Association: gene-disease associations curated from genetic association studies
Measurement: genetic association by data aggregation from genome-wide association and other genetic association studies

Genes (91):
ACE, ADIPOQ, AHSA1, AIMP2, AKT1, ANXA6, APOE, APP, ARSA, ATM, BAX, BPIFA2, BTNL2, C9orf72, CCR5, CDK2, CEL, CFD, CHAT, CIT, CRK, CTLA4, EBI3, EGFR, FCGR3A,
FCGR3B, GABPA, GLDC, GORASP1, GPT, GRAP2, HLA-DPB1, HLA-DQB1, HLA-DRB1, HSPA5, IL18R1, IL1A, IL2, IL9R, LAMP1, LMOD1, LOC101060233, MAPK1, MAPK14, MAPK3, MAPT, MOBP, MRS2, MSMB, MTOR,
NEFL, NFE2L2, NOS1, NSF, OPN1MW, OPN1MW2, PARP9, PLXNA4, POLDIP2, PRDX5, PSPH, PSPN, PTK2B, RBM45, REG1A, RELA, RIDA, RMDN1, RMDN2, RMDN3, RNF19A, ROCK1, ROCK2, SLC27A5, SMAD4,
SNCA, SPECC1, STXBP3, SYBU, SYT1, TARDBP, TGFB1, TH, TNF, TNR, TP53, TRPV2, UBASH3B, WAS, WNK1, ZHX2

Link: https://www.disgenet.org/browser/0/1/0/C3887938
